Organism: Homo sapiens
Source: GeneSigDB
Tissue: Lung
Study organism: Human
Platform: Custom cDNA Array
Source paper: PMID 17209051, Table31

Genes (8):
CIRSR COP1 CPNE6 H1-2 IFITM1 KANK4 POLR3G TMTC1

Signature: Lung_Li07_10genes_Spt16
Table 3. Top 5 genes whose transcript levels were up- or down-regulated in the Spt16 siRNA samples, as identified in supplemental Fig. S1C
